Embryo Tumor MP:0014018
Mus musculus, Enrichr library MGI Mammalian Phenotype Level 4 2024

Set type: genes associated with a phenotype
Resource: http://www.informatics.jax.org/

Genes (14):
- Actn4 (actinin alpha 4)
- Auts2 (autism susceptibility candidate 2)
- Cmip (c-Maf inducing protein)
- Col4a2 (collagen, type IV, alpha 2)
- Coro1c (coronin, actin binding protein 1C)
- Dmxl2 (Dmx-like 2)
- Ehbp1l1 (EH domain binding protein 1-like 1)
- Flvcr2 (feline leukemia virus subgroup C cellular receptor 2)
- Fut8 (fucosyltransferase 8)
- H13 (histocompatibility 13)
- Kifbp (kinesin family binding protein)
- Prmt7 (protein arginine N-methyltransferase 7)
- Pthlh (parathyroid hormone-like peptide)
- Slc20a2 (solute carrier family 20, member 2)
